Set: Fetal edema
Species: Homo sapiens
Database: Enrichr library Rare Diseases AutoRIF Gene Lists
Set type: genes associated with a disease
Resource: https://amp.pharm.mssm.edu/geneshot/

Genes (163):
ABO PKD1 CHIA ITCH FOXP3 GBE1 EPB41 NAV1 FOXC2 RET RYR3 SRM FLT4 GPI RIT1 F12 SRC PIEZO1 IDE BRAF MAL SCT POLE CTSA COIL
ACE NODAL POMC SEC23B SPTA1 MSN NEU1 PIR ATM FLT1 ENPP1 HAL SHOC2 NMS PDF SLC17A5 CHRND NPC1 CD34 RHO KMT2D TTPA HBA1 KY CHRNG
RO60 RAN CHAT TNF KIT PGF CD4 CTBS PIP CALCRL G6PD MAK CA1 PMM2 PRF1 FES PKD2 SOX18 GBA1 RAPSN RYR1 OCLN ADM PTPN11 PKHD1
EFS PAH SACS SP1 SSB C2 CCBE1 FAS SCN5A KRAS MTM1 AQP1 RELA AFP THSD1 BAD TYR IGF2R TTN NEB EPB42 HP ALB PGD MTOR
RAF1 CCL5 MSC FH TALDO1 IL10 AGA RYR2 SPTB AMH KCNN4 TRIO NPC2 COL2A1 FGR CYP1A1 SRY GUSB PRKN RHD CD36 IK ANK1 RPS19 GFAP
LBR CHRNA1 STAR CDIN1 IGF2 REN CA2 MTHFR M6PR VIP PCNA C5 HBA2 ANG FGF2 SOS1 EPO VIT CDAN1 CD68 C3 SLC4A1 APCS F2 EPHB4
GATA1 CNP PVR OTC CRP GAL TERT PTER BCR KLF1 EGF RPE CDA
